Organism: Sus scrofa
Source: Gene Ontology annotations
Aspect: molecular function
Evidence codes: IBA biological aspect of ancestor; IEA electronic annotation

Genes annotated directly (3):
- A0A287A169: enables, IEA; IBA
- TPST1: enables, IEA; IBA
- TPST2: enables, IEA; IBA

GO term: protein-tyrosine sulfotransferase activity
Catalysis of the reaction: 3'-phosphoadenosine 5'-phosphosulfate + protein tyrosine = adenosine 3',5'-bisphosphate + protein tyrosine-O-sulfate.
Identifier: GO:0008476
Synonyms: protein-tyrosine sulphotransferase activity
Parent terms: is a sulfotransferase activity; is a catalytic activity, acting on a protein
